ANKRD18B (Homo sapiens): relations recorded in curated interaction databases

ANKRD18B interacts with HNRNPH1 (BioGRID) [PMID 26760575]; VIRMA (BioGRID) [PMID 29507755].